Organism: Canis lupus familiaris
Source: Gene Ontology annotations
Aspect: biological process
Evidence codes: IEA electronic annotation

Genes annotated directly (2):
- WDR82 (WD repeat domain 82): involved in, IEA
- ZC3H4 (zinc finger CCCH-type containing 4): involved in, IEA

Further genes annotated to more specific terms (32):
- A0A8I3N2N4
- A0A8I3N326
- A0A8I3N710
- A0A8I3P2I6
- A0A8I3Q0S2
- DIS3 (DIS3 homolog, exosome endoribonuclease and 3'-5' exoribonuclease)
- EXOSC10 (exosome component 10)
- EXOSC2 (exosome component 2)
- EXOSC3 (exosome component 3)
- EXOSC4 (exosome component 4)
- EXOSC5 (exosome component 5)
- EXOSC6 (exosome component 6)
- EXOSC7 (exosome component 7)
- EXOSC8 (exosome component 8)
- EXOSC9 (exosome component 9)
- INTS1 (integrator complex subunit 1)
- INTS11 (integrator complex subunit 11)
- INTS12 (integrator complex subunit 12)
- INTS13 (integrator complex subunit 13)
- INTS14 (integrator complex subunit 14)
- INTS15 (integrator complex subunit 15)
- INTS2 (integrator complex subunit 2)
- INTS3 (integrator complex subunit 3)
- INTS5 (integrator complex subunit 5)
- INTS7 (integrator complex subunit 7)
- INTS8 (integrator complex subunit 8)
- INTS9 (integrator complex subunit 9)
- MAGOHB (mago homolog B, exon junction complex subunit)
- MYEF2 (myelin expression factor 2)
- PPP2CA (protein phosphatase 2 catalytic subunit alpha)
- SWT1 (SWT1 RNA endoribonuclease homolog)
- ZCCHC7 (zinc finger CCHC-type containing 7)

GO term: nuclear RNA surveillance
A process that identifies and degrades defective or aberrant RNAs within the nucleus.
Identifier: GO:0071027
Synonyms: nuclear aberrant RNA catabolic process; nuclear RNA quality control
Parent terms: is a RNA surveillance
Child terms with annotated genes: nuclear mRNA surveillance (14); nuclear polyadenylation-dependent rRNA catabolic process (7); nuclear polyadenylation-dependent snoRNA catabolic process (2); nuclear polyadenylation-dependent snRNA catabolic process (2); TRAMP-dependent tRNA surveillance pathway (7); nuclear polyadenylation-dependent CUT catabolic process (2); antisense RNA transcript catabolic process (1); RNA polymerase II transcription initiation surveillance (16)
